Gene set: Acetylcholine Binding And Downstream Events
Species: Homo sapiens
Database: Harmonizome dataset Reactome Pathways 2014
Link: http://www.reactome.org/PathwayBrowser/#/R-HSA-181431
Set type: pathway

Genes (14):
- CHRNB2 (cholinergic receptor nicotinic beta 2 subunit)
- CHRND (cholinergic receptor nicotinic delta subunit)
- CHRNA7 (cholinergic receptor nicotinic alpha 7 subunit)
- CHRNB4 (cholinergic receptor nicotinic beta 4 subunit)
- CHRNE (cholinergic receptor nicotinic epsilon subunit)
- CHRNA5 (cholinergic receptor nicotinic alpha 5 subunit)
- CHRNA3 (cholinergic receptor nicotinic alpha 3 subunit)
- CHRNA1 (cholinergic receptor nicotinic alpha 1 subunit)
- CHRNG (cholinergic receptor nicotinic gamma subunit)
- CHRNA2 (cholinergic receptor nicotinic alpha 2 subunit)
- CHRNA4 (cholinergic receptor nicotinic alpha 4 subunit)
- CHRNA9 (cholinergic receptor nicotinic alpha 9 subunit)
- CHRNA6 (cholinergic receptor nicotinic alpha 6 subunit)
- CHRNB3 (cholinergic receptor nicotinic beta 3 subunit)
